positive regulation of alkaline phosphatase activity (GO:0010694)
Homo sapiens, miEAA, GO Annotations indirect mature

microRNAs (20):
hsa-let-7b-5p, hsa-let-7c-5p, hsa-miR-135b-5p, hsa-miR-21-5p, hsa-miR-214-3p, hsa-miR-223-3p, hsa-miR-23a-3p, hsa-miR-26b-5p, hsa-miR-4668-5p, hsa-miR-499a-3p, hsa-miR-505-3p, hsa-miR-548ae-3p, hsa-miR-548ah-3p, hsa-miR-548aj-3p, hsa-miR-548am-3p, hsa-miR-548aq-3p, hsa-miR-548j-3p, hsa-miR-548x-3p, hsa-miR-7844-5p, hsa-miR-92a-3p
